CEP-1347
Homo sapiens, Probes & Drugs

Targets (8):
- KDR (kinase insert domain receptor): biochemical pActivity 7.37
- MAP3K11 (mitogen-activated protein kinase kinase kinase 11): inhibitor; biochemical pActivity 7.93; cellular pActivity 7.64; drug target
- MAP3K12 (mitogen-activated protein kinase kinase kinase 12): inhibitor; biochemical pActivity 6.94
- FLT1 (fms related receptor tyrosine kinase 1): biochemical pActivity 6.68
- MAP3K10 (mitogen-activated protein kinase kinase kinase 10): inhibitor; biochemical pActivity 7.99; cellular pActivity 7.29
- DLK1 (delta like non-canonical Notch ligand 1): biochemical pActivity 6.94
- FLT4 (fms related receptor tyrosine kinase 4): biochemical pActivity 7.41
- MAP3K9 (mitogen-activated protein kinase kinase kinase 9): inhibitor; biochemical pActivity 8.21; cellular pActivity 7.28
